GO term: myoblast fusion involved in skeletal muscle regeneration
Species: Rattus norvegicus
Database: Gene Ontology annotations
Description: A process in which non-proliferating myoblasts, after migrating to the site of injury, fuse into existing damaged fibers or fuse to myotubes to form new fibers, as part of the process of skeletal muscle regeneration. A myoblast is a mononucleate cell type that, by fusion with other myoblasts, gives rise to the myotubes that eventually develop into skeletal muscle fibers.
Identifier: GO:0014905
Parent terms: is a myoblast fusion; part of myotube differentiation involved in skeletal muscle regeneration
Aspect: biological process
Evidence codes: IEA electronic annotation; ISO sequence orthology; ISS sequence or structural similarity

Genes annotated directly (5):
- Cd81 (Cd81 molecule): involved in, ISS; ISO
- Cd9 (CD9 molecule): involved in, ISS; IEA; ISO
- Mymk (myomaker, myoblast fusion factor): acts upstream of or within, ISO
- Mymx (myomixer, myoblast fusion factor): involved in, IEA; ISO
- Ptgfrn (prostaglandin F2 receptor inhibitor): involved in, ISS; ISO
